# hemostasis

Organism: Gallus gallus
Source: Gene Ontology annotations
Aspect: biological process
Evidence codes: IEA electronic annotation

The stopping of bleeding (loss of body fluid) or the arrest of the circulation to an organ or part.

Genes annotated directly (1):
- VWF (von Willebrand factor): involved in, IEA

Further genes annotated to more specific terms (62):
A0A8V0Z537, ADRA2C, ANGPT1, ANGPT2, ANGPT4, ANGPTL1, ANGPTL2, ANGPTL3, ANGPTL4, ANGPTL7, ANO6, AXL, BLOC1S4, CD40LG, ENTPD1, F10, F12, F13A1, F13B, F2, F2RL1, F2RL2, F2RL3, F3, F5,
F7, F9, FERMT3, FGA, FGB, FGG, FGL1A, FGL1B, FN1, GP5, GP9, IFNAR2, ITGB3, ITPR3, KLKB1, LOC101752065, LOC112531347, LOC416197, LOC424748, LOC427816, LOC428593, P2RY1, P2RY12, P2RY8, PEAR1,
PLG, PROC, PROZ, RAP2B, RASA3, SERPINA10, SERPIND1, SLC6A4, TFPI2, THBS1, TUBB1, VKORC1

Identifier: GO:0007599
Parent terms: is a regulation of body fluid levels
Child terms with annotated genes: blood coagulation (63)
